Organism: Homo sapiens
Source: Probes & Drugs

Targets (34):
- ADRA2B (adrenoceptor alpha 2B): antagonist; biochemical pActivity 6.98
- HTR2A (5-hydroxytryptamine receptor 2A): antagonist; biochemical pActivity 9.52; cellular pActivity 8.51
- HTR2C (5-hydroxytryptamine receptor 2C): antagonist; biochemical pActivity 6.09
- SLC6A3 (solute carrier family 6 member 3): biochemical pActivity 5.22
- PDE3A (phosphodiesterase 3A): biochemical pActivity 4.54
- ADRA2C (adrenoceptor alpha 2C): antagonist; biochemical pActivity 7.75
- CHRM4 (cholinergic receptor muscarinic 4): biochemical pActivity 5.08
- CHRM1 (cholinergic receptor muscarinic 1): biochemical pActivity 5.2
- HRH1 (histamine receptor H1): antagonist; biochemical pActivity 7.35
- ADRB1 (adrenoceptor beta 1): antagonist
- DRD3 (dopamine receptor D3): antagonist; biochemical pActivity 7.72
- HTR2B (5-hydroxytryptamine receptor 2B): biochemical pActivity 8.05
- ADRA2A (adrenoceptor alpha 2A): antagonist; biochemical pActivity 6.98; cellular pActivity 6.35
- DRD4 (dopamine receptor D4): antagonist; biochemical pActivity 7.68
- SIGMAR1 (sigma receptor chaperone 1): biochemical pActivity 7.19
- DRD1 (dopamine receptor D1): antagonist; biochemical pActivity 7.58
- CHRM2 (cholinergic receptor muscarinic 2): biochemical pActivity 5.66; cellular pActivity 5.08
- CCKBR (cholecystokinin B receptor): biochemical pActivity 5.03
- SLC6A4 (solute carrier family 6 member 4): biochemical pActivity 6.49
- HTR1A (5-hydroxytryptamine receptor 1A): antagonist; biochemical pActivity 7.0; cellular pActivity 7.26
- SLC6A2 (solute carrier family 6 member 2): biochemical pActivity 5.86
- GABRA1 (gamma-aminobutyric acid type A receptor subunit alpha1): biochemical pActivity 4.89
- OPRM1 (opioid receptor mu 1): biochemical pActivity 5.2
- HTR7 (5-hydroxytryptamine receptor 7): antagonist; biochemical pActivity 7.0
- ABCB11 (ATP binding cassette subfamily B member 11): biochemical pActivity 4.4; cellular pActivity 4.63
- CHRNA4 (cholinergic receptor nicotinic alpha 4 subunit): biochemical pActivity 5.7
- ADRB2 (adrenoceptor beta 2): antagonist
- ADRA1A (adrenoceptor alpha 1A): antagonist; biochemical pActivity 8.74; cellular pActivity 8.28
- HTR1D (5-hydroxytryptamine receptor 1D): biochemical pActivity 7.82
- DRD5 (dopamine receptor D5): antagonist; biochemical pActivity 6.5
- ACHE (acetylcholinesterase (Yt blood group)): biochemical pActivity 4.8
- KCNH2 (potassium voltage-gated channel subfamily H member 2): biochemical pActivity 6.82
- DRD2 (dopamine receptor D2): antagonist; biochemical pActivity 7.15; drug target
- HTR6 (5-hydroxytryptamine receptor 6): antagonist; biochemical pActivity 7.2

Compound: ILOPERIDONE
